# Zfhx2 (zinc finger homeobox 2)

Organism: Mus musculus
Source: DoRothEA, low-confidence levels D and E
Confidence scale: A (highest, curated) to E (lowest, predicted from motifs or co-expression)

Confidence E, positive mode of regulation (390):
1700003E16Rik, 1700020L24Rik, 1700030J22Rik, 1700030K09Rik, 2610028H24Rik, 5031439G07Rik, 6430571L13Rik, 6820408C15Rik, Aars2, Abcb8, Abcc5, Abhd1, Acrbp, Adam33, Adamts13, Adgrb2, Agbl2, Agpat1, Ak6, Akap3, Alad, Ankrd13b, Ankrd53, Ap3b2, Apba3,
Aplp1, Arap1, Arhgap44, Arhgef11, Arhgef33, Arl10, Arl6, Armcx2, Asic1, Atg16l2, Atpsckmt, Avil, B020011L13Rik, Bag2, Banf1, Bbs9, BC034090, BC048507, Bcorl1, Bok, Brd3os, Bscl2, Btrc, C1qtnf6, C2cd3,
C87436, Calm3, Caskin1, Catsper3, Cbfa2t2, Ccdc102a, Ccdc125, Ccdc136, Ccdc148, Ccdc154, Ccdc170, Ccdc24, Ccdc30, Ccdc61, Ccdc74a, Ccdc89, Ccna2, Cdk20, Celsr2, Cep112, Cep19, Cep250, Cep41, Cfap107, Cfap20,
Cfap43, Cfap46, Cfap90, Cfap96, Chid1, Chmp7, Cimip2c, Cimip6, Clec16a, Clpb, Cnpy3, Cnpy4, Cog4, Col6a6, Cpeb1, Cpt1c, Creld1, Crip3, Crmp1, Ctns, Dazap2, Ddx19a, Ddx19b, Def8, Dema1,
Dglucy, Dhx34, Dlec1, Dlg4, Dnaaf1, Dnaaf11, Dnah6, Dnah7a, Dnah7b, Dnah7c, Dnah9, Dnai1, Dnali1, Dnase1, Dnase1l2, Dnm1, Doc2a, Dpagt1, Drc7, Dusp18, Dusp19, Dynll1, Dzip3, Eapp, Efcab11,
Efcab12, Efr3b, Elp1, Enkur, Eno3, Entrep3, Erc2, Erich3, Ermp1, Exd2, Fam167b, Fam178b, Fam227a, Fam229b, Fbf1, Fbxl2, Fbxo15, Fer1l5, Fkbp2, Fkbp4, Flrt1, Fndc11, Fntb, Focad, Fuz,
Gamt, Gatb, Gdpgp1, Ggcx, Gkap1, Gpr135, Gpr137, Gpr162, Gpr179, Grik5, Hdac4, Hdx, Hemk1, Hemk2, Hgfac, Hp1bp3, Hspa1l, Hspb1, Ift172, Ift22, Ift46, Iftap, Ino80e, Ints3, Invs,
Ipo13, Iqcg, Irf4, Jhy, Jph4, Kat2a, Kcnd1, Kcnh3, Kctd17, Kif3a, Kif3c, Kif5a, Klc2, Klhdc9, Klhl32, Klrg1, Kptn, Kyat1, Llgl1, Lman2l, Lrrc23, Lrrc37a, Lrrc43, Lrrc46, Lrrc51,
Lrrn2, Lrsam1, Lrwd1, Lztr1, Madd, Mamdc4, Mamstr, Map3k10, Map6, Map9, Mapk8ip1, Mast1, Mast3, Matcap1, Megf8, Metrn, Mfap3l, Mical3, Mmachc, Mon1a, Morn5, Mpi, Mycbpap, Ncdn, Nek11,
Nek5, Nipal3, Nlgn3, Nmnat1, Nphp1, Nsmce1, Nudt3, Nynrin, Odad1, Odad2, Odad3, Ogg1, Oprl1, Oscp1, Otub2, Pak1, Pard6a, Parl, Pcdhga1, Pcsk4, Pde6d, Pdzd4, Pex6, Phf19, Pias4,
Pierce2, Pigf, Pigv, Pinlyp, Pld6, Plekhn1, Plod1, Plod3, Plpp7, Plxna1, Pnldc1, Pnpla6, Poglut2, Poln, Ppil6, Ppp1r3f, Ppp2r5b, Prmt2, Prph, Prrt3, Psmb1, Psmd6, Psmd7, Psmg1, Psph,
Pspn, Psrc1, Ptch2, Purg, Qrich2, Rab36, Rad51c, Rad52, Rbm14, Rbm3, Rccd1, Rfx1, Rgs11, Ric8b, Ring1, Rnf207, Rpgrip1l, Rsph9, Rtl5, Rusc1, Rusc2, Sanbr, Scn2b, Sdsl, Sema4f,
Septin8, Shroom1, Sipa1l3, Sirt2, Sirt4, Slc16a13, Slc22a14, Slc25a3, Slc35e2, Slc46a1, Slc4a3, Slc68a1, Slc9a5, Slfnl1, Slit1, Smarcal1, Smo, Snph, Snupn, Spaca9, Spag17, Spag8, Spef1, Spr, Spryd3,
Sptbn4, Srgap3, Ssbp1, Stk36, Stpg1, Stx1a, Stxbp1, Styxl1, Syngap1, Syngr1, Taf9, Tbc1d19, Tbc1d24, Tbck, Tdrkh, Tekt2, Thap2, Thnsl1, Thtpa, Thy1, Tll2, Tmcc2, Tmem218, Tmem232, Tmem25,
Tmem42, Tmem63b, Tmem79, Tnfrsf25, Tomm20, Tonsl, Traf1, Trank1, Trim17, Trim69, Trp53bp1, Tsacc, Tsnaxip1, Tspan10, Tulp2, Ubqlnl, Uchl1, Unc45a, Unc79, Vcf1, Wdr54, Wdr93, Xrra1, Yeats2, Yjefn3,
Zbtb12, Zc2hc1c, Zdhhc11, Zfp141, Zfp341, Zfp386, Zfp691, Zfp719, Zfp84, Zfp956, Zfy1, Zfy2, Zfyve19, Zmynd10, Zscan26
